# pyrimidine nucleobase transport

Organism: Gallus gallus
Source: Gene Ontology annotations
Aspect: biological process
Evidence codes: IEA electronic annotation

The directed movement of pyrimidine nucleobases, one of the two classes of nitrogen-containing ring compounds found in DNA and RNA, into, out of or within a cell, or between cells, by means of some agent such as a transporter or pore.

Genes annotated directly (1):
- SLC28A3 (solute carrier family 28 member 3): involved in, IEA

Further genes annotated to more specific terms (2):
SLC29A3 SLC29A1

Identifier: GO:0015855
Synonyms: pyrimidine base transmembrane transport; pyrimidine base transport
Parent terms: is a nucleobase transport
Child terms with annotated genes: uracil transport (2); thymine transport (1); pyrimidine nucleobase transmembrane transport (2)
